Organism: Homo sapiens
Source: Enrichr library Rare Diseases GeneRIF Gene Lists
Set type: genes associated with a disease
Resource: https://www.ncbi.nlm.nih.gov/gene/about-generif

Genes (9):
AFF3, AMER1, FGFR3, GDF5, ID4, NOTCH2, SHH, SMOC1, WNT7A

Set: Fibular aplasia
